Organism: Homo sapiens
Source: miEAA, miRTarBase mature

microRNAs (15):
- hsa-miR-200a-5p
- hsa-miR-200b-5p
- hsa-miR-3925-3p
- hsa-miR-4712-5p
- hsa-miR-4762-3p
- hsa-miR-4766-5p
- hsa-miR-4768-5p
- hsa-miR-526b-5p
- hsa-miR-578
- hsa-miR-6809-3p
- hsa-miR-6833-3p
- hsa-miR-6845-3p
- hsa-miR-6873-3p
- hsa-miR-766-3p
- hsa-miR-770-5p

microRNA set: ZNF90
